Organism: Homo sapiens
Source: DisGeNET, all sources
Class: Finding

Score 0.3 or more (1):
IGSF3

Score 0.1 to 0.3 (11):
- CREBBP (CREB binding lysine acetyltransferase)
- EP300 (EP300 lysine acetyltransferase)
- FGF10 (fibroblast growth factor 10)
- FGFR3 (fibroblast growth factor receptor 3)
- FGFR2 (fibroblast growth factor receptor 2)
- MIPEP (mitochondrial intermediate peptidase)
- TFAP2A (transcription factor AP-2 alpha)
- TP63 (tumor protein p63)
- NOP10 (NOP10 ribonucleoprotein)
- NHP2 (NHP2 ribonucleoprotein)
- FREM1 (FRAS1 related extracellular matrix 1)

Disease: Obstruction of nasolacrimal duct
UMLS: C1281931
